Organism: Xenopus laevis
Source: Alliance of Genome Resources disease annotations
Evidence codes: IEA electronic annotation

Associated genes (1):
- rbm28.L (RNA binding motif protein 28 L homeolog): implicated via orthology, IEA based on RBM28 (Hsa)

Disease: alopecia, neurologic defects, and endocrinopathy syndrome
A syndrome characterized by alopecia, neurologic defects, and endocrinopathy that has material basis in homozygous or compound heterozygous mutation in the RBM28 gene on chromosome 7q32.1.
Identifier: DOID:0112244
Synonyms: alopecia-progressive neurological defect-endocrinopathy syndrome; ANES; ANE syndrome; RBM28-related condition
Parent terms: is a autosomal recessive disease; is a intellectual disability; is a syndrome; is a endocrine system disease; is a alopecia
